# TG(18:1(9Z)/24:0/20:2n6)

Organism: Homo sapiens
Source: Harmonizome dataset HMDB Metabolites of Enzymes
Set type: metabolite
Association: protein-metabolite associations by manual literature curation
Measurement: association by literature curation

Genes (34):
- CD36 (CD36 molecule (CD36 blood group))
- LIPF (lipase F, gastric type)
- PNLIPRP2 (pancreatic lipase related protein 2 (gene/pseudogene))
- PNPLA4 (patatin like domain 4, phospholipase and triacylglycerol lipase)
- MOGAT1 (monoacylglycerol O-acyltransferase 1)
- MOGAT3 (monoacylglycerol O-acyltransferase 3)
- LIPG (lipase G, endothelial type)
- PNLIPRP1 (pancreatic lipase related protein 1)
- SLC27A1 (solute carrier family 27 member 1)
- CEL (carboxyl ester lipase)
- CPT1A (carnitine palmitoyltransferase 1A)
- APOC3 (apolipoprotein C3)
- APOA1 (apolipoprotein A1)
- LIPA (lipase A, lysosomal acid type)
- MTTP (microsomal triglyceride transfer protein)
- PLB1 (phospholipase B1)
- APOE (apolipoprotein E)
- CES1 (carboxylesterase 1)
- LIPE (lipase E, hormone sensitive type)
- APOA5 (apolipoprotein A5)
- APOB (apolipoprotein B)
- CETP (cholesteryl ester transfer protein)
- LPL (lipoprotein lipase)
- MOGAT2 (monoacylglycerol O-acyltransferase 2)
- CPT2 (carnitine palmitoyltransferase 2)
- MGLL (monoglyceride lipase)
- CPT1B (carnitine palmitoyltransferase 1B)
- LIPC (lipase C, hepatic type)
- DGAT1 (diacylglycerol O-acyltransferase 1)
- PNLIP (pancreatic lipase)
- DGAT2 (diacylglycerol O-acyltransferase 2)
- APOA4 (apolipoprotein A4)
- P4HB (prolyl 4-hydroxylase subunit beta)
- PNPLA3 (patatin like domain 3, 1-acylglycerol-3-phosphate O-acyltransferase)

Link: http://www.hmdb.ca/metabolites/HMDB49828
